Organism: Homo sapiens
Source: DGIdb

Targets (6):
- CACNA1H (calcium voltage-gated channel subunit alpha1 H): DTC
- CYP2D6 (cytochrome P450 family 2 subfamily D member 6 (gene/pseudogene)): DTC
- CYP3A4 (cytochrome P450 family 3 subfamily A member 4): DTC
- HIF1A (hypoxia inducible factor 1 subunit alpha): DTC
- HRH1 (histamine receptor H1): inhibitor; ChEMBL, TTD
- KCNH2 (potassium voltage-gated channel subfamily H member 2): DTC

Compound: OXATOMIDE
